Organism: Homo sapiens
Source: Enrichr library Rummagene transcription factors
Set type: gene sets mined from supplementary tables of open-access papers
Resource: https://rummagene.com/

Genes (651):
RFFL, AMBRA1, RBM46, EMID1, ZSWIM5, TLE4, SIX2, PCDH18, SH2D4A, SLC40A1, CLDN18, ANO4, NPAS3, PAX7, PPFIA2, EDA, MLXIPL, LMX1B, PPP2R5A, APLNR, ERICH2, FHDC1, MPZL1, KCNK12, TTC39B,
CNR1, GNG2, SULF1, ANKS1B, NR5A2, KLHDC7A, FILIP1L, PIEZO2, NEGR1, DNAJC15, STARD9, ZBTB7C, COBL, PHC3, LAMP3, DUSP5, TNFRSF19, DOCK8, KCNMB2, MYO1B, IGFBP7, ARHGAP42, MCUB, CLEC14A, MMAA,
IFITM1, CPD, SLC9A7, ABCC4, EPHA4, FPGT-TNNI3K, APBA2, HS3ST3A1, CNTN3, DGKD, PDK1, TSPAN2, KCNQ3, TCF4, KLF5, TMEM200A, HIF3A, HMGCLL1, PCDH11Y, ALPL, MTNR1B, ZNF280D, LAMC2, FOXI1, OXTR,
PRKD1, RAB20, SLC6A1, DIAPH3, ARHGEF15, NFIB, TSPAN8, ZNF880, TMEM132B, MAGI3, CYP26A1, NRAP, GLDC, SNTB1, BCAT1, RAB17, ZSCAN25, RHOB, TNC, PCDH7, FABP5P3, KHDRBS2, DPYSL2, AKAP6, ALDH1A3,
NCAM1, GAS7, TMEM178B, AASDH, YPEL2, SLC43A2, BOC, ZNF521, FAR2, TANC1, LMNTD1, SORCS2, TMEM131L, COL15A1, GPM6A, NPFFR2, ARL6IP6, GYPE, CNTN1, PELI2, JAK1, TNR, VWA5A, LHFPL6, PFKFB3,
RGMB, UNC79, BEND5, FKBP4, MOK, CADM1, GYPB, CTNND2, EYA1, TSPAN5, DEPTOR, PARD3B, CD300E, CDK14, MITF, ANKMY2, FRMD4A, AXIN2, SMAD3, SLC13A3, TMPRSS11E, TNFRSF21, CERKL, SRRM4, CNNM1,
ETNPPL, POU3F1, FZD5, GDNF, NTRK2, TAL2, GRIK4, PPARGC1A, PLSCR4, NRG2, CBLN2, TIMP3, CACNA1E, UPP1, THNSL2, SOX9, PRIMA1, NOG, ANGPT2, SIM1, NCR1, GJB3, SLC47A2, RIN3, PLXNA4,
HIVEP2, UGCG, VILL, SAMHD1, TYRO3, ITLN2, PCLO, ITGA4, GSN, SPARCL1, FAM3B, EBF3, LGI1, DKK1, GEM, RELN, SYT2, TRMT9B, CACNA2D3, SSUH2, MPPED2, NEDD4L, CERS6, MAPK4, NECTIN1,
PDE4B, GRIA3, ZAP70, SYNDIG1, HPR, MRAP2, ACKR3, CACNB2, PPP2R2C, LRP1B, DMRTA2, HABP2, FRMD6, PLEKHG3, CCDC182, RNF152, PCDH9, TENM3, ANGPT1, EYA2, SPEF2, ALOX12B, COL4A4, SSBP3, CXCL12,
ENPEP, TRIM2, GYPA, ILDR1, SALL1, HK2, MSX2, OTOGL, IER5, APOL2, THBS1, GPX2, FMN2, SH3BP5, STK31, CDKN2A, ATRNL1, LYPD1, ATPAF2, CDCA7, JADE1, ALPK1, EPHA6, WASHC3, TNNI3K,
CCNG1, LIMCH1, LMCD1, CST6, EFHD2, DUSP10, UNC50, IHH, PKDCC, APOL3, SLC35F3, NODAL, TBC1D2, DOK5, COQ8A, KCNV1, TTC29, JDP2, ZNF608, SELENOP, MCF2L, RAB27B, SLC47A1, ITLN1, EVX1,
LGALS12, GALNT10, PAPPA, LHX9, NRCAM, DKK4, PRR5L, ARHGAP24, RARB, SLC1A3, CCDC81, RORA, SMAD6, FMOD, SEMA3C, HHEX, ATP1B1, TWIST1, MNDA, PACSIN1, BCL11A, SLIT2, NRXN3, NRP1, FOXO6,
HS3ST2, CH25H, ARHGEF4, SYT10, PDZRN4, HP, PTGR1, TSEN15, CADM2, EOMES, SLC2A1, PRELID2, PLAUR, CCL2, TBXT, FRZB, IPCEF1, DENND2C, GJB1, PSD2, ST3GAL1, ZNF385B, SHISAL2B, TBXAS1, MAP1B,
ABCG2, BMPR1B, TLE6, SAMD3, ST8SIA4, MCCC1, FABP5, PDGFRB, ALDH1A1, JCAD, SH3RF1, MTSS1, FIGN, HYI, CXXC4, ACOXL, TRIM24, SLC1A2, FIGNL2, PRKCE, B4GALNT2, C7, RNASE1, OPCML, CRHBP,
GALNT17, PDGFC, ITPR2, HDAC9, NR2F2, SIX4, VANGL1, SLCO2A1, SEZ6L, ZDHHC22, PLXNC1, CCDC3, SPATA6, ABCA13, FOXI2, FZD8, KIF26B, FAXC, KCNMA1, SOX6, PYHIN1, TP53TG5, GABRB2, DMRT1, CADPS,
NSMCE3, CKAP2L, CYTH3, SLC7A8, SERHL, FGF20, SVEP1, ACVR2A, AK4, PPFIBP2, ARHGAP18, CASQ2, EXOC6, LIX1, NXT1, UBE2E2, EHHADH, COL5A2, CCDC170, HUNK, LZTS1, MLYCD, MANEA, FOXP2, SOCS1,
ANO5, IL17RA, PROX1, RGS2, PCDH11X, GPR19, VAT1L, PAQR8, ADAMTS5, IFITM3, TMEM154, APOL1, MATCAP2, RND3, FERMT1, DAB1, KCNJ5, NRGN, TMEM135, SYT9, RNF213, FAM110C, PCDH20, SORCS1, LIF,
NPPB, GRIK3, LMBRD1, RASL11B, KCTD1, SOX17, CXCR4, HAPLN1, EFHD1, CLMN, BACH2, GRAP2, KRT19, CLIP4, MAPK10, ANKRD1, SGMS1, ATP6V1G3, INPP4A, ZNF583, CTNNA2, TSHZ3, STARD13, KCNH8, ZFP42,
SLC34A2, PPFIA4, MXI1, RCOR3, AK4P3, FOXO1, SPRY1, KCNJ3, PLPPR1, BNIP3, SHANK2, MAFB, RPRM, WSCD1, EDIL3, ALPK2, ST8SIA1, LHFPL2, HS3ST1, RNF128, WIPF3, ANXA1, TUBB6, SKIDA1, BMP7,
SH3GL2, CDH6, GCNT2, LAMA1, TSPAN18, HAS2, BMP5, TMTC1, OSBPL3, GLT1D1, ALDH3A2, LMX1A, PHEX, NFATC1, BCL2L14, EXTL3, APOA2, MYOG, GAP43, TRPA1, MYOCD, FAM222A, PHACTR2, PRICKLE1, SHROOM4,
KL, MDGA1, WLS, CA5B, MAST4, CHST11, SLC15A2, RSPO3, MBNL3, TOX2, LRRFIP1, S100A10, MIXL1, NTN1, PIPOX, GAD1, SYNPR, RUNX1, CUBN, FAM241A, RGS5, FZD2, SLC36A1, LAMA3, DYNC1I1,
FYB2, DLG2, ABTB2, EIF4EBP1, SREK1IP1, RGS4, STAT4, HAS3, ZIC1, NIPAL2, STOX2, PRDM1, ELAVL4, SHF, EFNB2, EOGT, TRPM6, SORL1, CHSY3, LINGO2, ADRB2, PLEKHM3, SH2B3, ADGRG7, FREM2,
DNMBP, PRKCQ, SUGCT, ONECUT1, LRAT, SYT4, MAMLD1, VRTN, HMCN1, SLC6A15, FAM184A, ADCY8, GREB1, RUBCNL, GFPT2, JUN, B3GNT2, NTF3, SPSB4, NFE2, RIPOR2, AIG1, PKHD1L1, BDKRB2, BMP4,
COL4A6, ARID5B, KCNJ2, SLC7A5, SCN5A, SLC36A2, VCAN, FAT3, PGM1, PRUNE2, SERHL2, CP, PPP1R3C, REEP1, UTS2, RPS6KC1, PTPRZ1, CASD1, ITGA1, AJAP1, RASGRF2, GPR39, FZD7, ACSL3, WNT4,
FOXI3, SSTR1, HS3ST5, ATP8A1, CLMP, DSCAML1, IL6, GLI2, OLFML3, GYG1, FGF8, SAXO2, ADRA2A, SPOCK3, KDR, PLS3, LRRC43, SRARP, CDH12, ITPKB, TXNDC5, PTN, CNTNAP5, FHIT, APOL4,
SLC29A1, PAPSS2, EGLN3, PDGFRA, MYRIP, ENPP1, CARD11, CLVS2, NUDT14, NKD1, STMN2, VEGFA, SFMBT2, MCTP2, CORO2B, SLC28A3, ZNF436, OSBPL5, LEFTY2, CDKN2B, RTL4, NOX4, BHLHE22, RASSF8, EPB41L4A,
SIPA1L2

Gene set: PMC10123531-NIHMS1874945-supplement-Table S3.xlsx-SOX17 BCAT Cobound Coreg peaks-Gene Name SOX17
Study: PMC10123531
